Organism: Homo sapiens
Source: GTRD 20.06
Method: at least one ChIP-seq meta-cluster of the factor in the promoter, -1000 to +100 bp from the transcription start site

Bound genes (2855):
ITK, R3HCC1L, DNAAF5, YBX3, LAMB3, INTS2, EFHC1, TSPAN8, CFAP96, TRDMT1, ENSG00000275359, TM9SF3, ENSG00000223653, LINC02410, TPK1, THUMPD3, NTPCR, HNRNPC, CHCHD2, ZNF684, MRPL36, CFAP68, RPS4Y1, CNTRL, CEP41,
AHCYL2, PEX13, CUTA, FKBP3, PDP1, PRELID3BP5, MAST4, CLASP2, ZFP37, MLH1, CWF19L2, NUS1, GPATCH3, LOC124905716, BLOC1S6, TIMMDC1, DYNC1I2, EIF1AY, SNAPC1, KNL1, SND1, FAM174A-DT, NOS3, DHFR2, MTHFSD,
ACADM, HSPBAP1, AC103952.1, TSNAX, SLC38A4-AS1, METAP2, GCNT3, NONO, NUMA1, NUP155, MGAT1, PEX5, AL139035.1, UBE2B, NDUFA9, AC007950.2, SLC27A5, ENSG00000259060, MRPL15, SH3BGRL2, CD24, RPL27, ILRUN-AS1, IFIH1, RBM19,
EIF4EBP2, PDXP, PHF12, ENSG00000280277, KBTBD8, EED, Z98884.1, ENSG00000145391, REEP3, TMEM272, DUSP11, CAPS2, ZNF302, IFT74, EIF2B2, GTF2A1, NDUFB9, ANKRD13C, DLD, INTS3, HCG15, SETD9, WLS, ENSG00000186448, EEF1E1,
LINC02577, RDM1, LOC93429, ZBED8L, ENSG00000225914, C2CD4A, MMS22L, RPS17, DHFR, NUDT15, LINC01623, OBI1, ABHD2, LOC105369147, CHML, SPINK6, OSBPL1A, CDV3, CMTM6, SLC25A25, DLGAP4, ARMC8, ZCCHC17, LINC00570, PSME2P3,
PFKFB2, RNF145, SDHA, GSTP1, NSUN5, COX16, HDAC9, UXT, RPSAP52, GFOD1, SREK1, RGS20, CCDC121, KIF23, POLM, VMA22, RNU7-195P, DDC, TMED2, SNX12, MRPL3, MBP, GSTO1, GBE1, SLC11A2,
AC079907.1, PPP2R2A, ZFYVE1, AC008494.3, TXNDC9, SAYSD1, TXNRD1, RPL36A-HNRNPH2, ENSG00000233170, MSL3P1, EEA1, PAAF1, NBR1, PTPRK, SLC35F5, SELENOH, KIAA1586, TOP3A, RPS20, DBT, DSG1-AS1, FSAF1, STING1, HCG11, RAD50,
KRT8P12, ALKBH3, SEMG1, DMXL1, PDE7A, NT5C3A, MECOM, H3C6, RPS6P10, AKR1C4, PLBD1, SHLD3, ATP5PO, COMMD4, E2F7, USP11, TMEM9, CCDC126, NAMPT, ZNF37A, ORC2, AC106028.4, CHMP3, BLOC1S5-TXNDC5, RNU6-952P,
CEP78, ENSG00000234832, ENSG00000263293, FAM13A, TLNRD1, AMBRA1, POLL, CFLAR-AS1, TMEM14B, SERINC1, SERINC3, FLAD1, DCBLD2, KRR1, C9orf72, TMEM267, MSH5-SAPCD1, UBE2N, KHDC1, FBXW11, VTA1, ENSG00000278986, RSRP1, TMEM69, STPG4,
AIDA, KNSTRN, AC025822.2, H2BC6, UBR2, PABPN1, KIFAP3, TDO2, SLC9B1, NUP133, H2BC20P, EXOSC2, SELENOT, GDAP1, SESN3, ATG10, FEM1B, DPH6, RAN, UFM1, CLNS1A, LIN7C, IFT57, FCHO2, SS18L2,
LINC00886, SFT2D3, ENSG00000214106, VGLL3, SH3PXD2A-AS1, IFT172, SRD5A3, SDAD1P1, RPL34, TMED7-TICAM2, ANKRD33BP1, RNA5SP283, ACTR2, LIAT1, MRPL52, SMC3, ENSG00000280440, RAB29, AL138831.2, WASHC4, TBC1D15, RABGEF1, AL161756.1, NXPE3, FBXW8,
DPH6-DT, GTF2F1, CASP4LP, Z99774.1, CDH11, ENSG00000228481, GBP1, CCDC25, SCAPER, TRIM23, ABHD10, TRMT5, TUBA1B, LINC01376, IL18, SRBD1, ATF6-DT, HSPA8, AASDHPPT, SPOPL, HHLA2, ENSG00000260170, RMP24, SNX24, WDR44,
CHRNA7, UQCRFS1, ARHGAP42-AS1, IFT56, FUNDC1, CABYR, UTS2B, HILPDA, GSDMB, C19orf44, ENSG00000283669, HOXD3, CCDC51, DDX1, DPY30, CSTF2T, CDC23, ZMYND8, TTC17, HUWE1, CENPA, NHLRC1, ERVK3-1, ANAPC10, SDCBP2-AS1,
CHSY1, ORC5, YTHDC1, GSAP, TASP1, ENSG00000229582, UGT2B7, LCMT2, RNU6-92P, SLC60A2, CEACAM1, TMED7, AL138762.1, TRMT11, FSIP1, LEKR1, PLSCR4, POGK, CSDE1, MED6, SNORA73B, MIR3124, MRPS23, CAAP1, ENSG00000259700,
PSMA3, WDR33, LAPTM4A, NIPSNAP3A, HIPK1, OXA1L, FRMD4B, COX18, MALSU1, TCEANC2, SAMD4A, MED27, C19orf48P, EIF5B, CALU, ZNF219, RAB3GAP2, ICE1, BOD1, PCM1, COX10-DT, DDX39B, NEK11, RCHY1, ZSCAN2,
MIR6508, SLC35B3, VEPH1, AKIRIN2, STARD3NL, SNRPA1, CHMP1B, PLCXD2, MANEA, RAB17, RNU2-51P, YIPF1, ENSG00000272894, ENSG00000237301, LINC00667, ENSG00000279865, PSTK, RNU6-481P, TM7SF3, SCN5A, MIR3651, YIPF5, RPF1, METTL2B, OS9,
TMEM17, CTSC, APPL2, ENSG00000257800, ZC3H3, AC016229.2, PLPP6, ATF7IP, METTL14, ZNF26, MRPL46, TFAM, RLIG1, HUS1, CDK5RAP2, BTAF1, PRPF18, WRAP53, HIBCH, RPS29, SRSF4, TSG101, SPHK2, DAPK2, ENSG00000242797,
GRHL2, WDR36, GRB14, LINC02458, LRP10, ALG1, PRKCE, SFT2D1, TIGD2, TFG, XPOT, DMXL2, TNPO3, ENSG00000272888, RPS6KC1, H4C3, ENSG00000214900, MBOAT2, ACAD9, MGST3, DEPDC1, ENSG00000177738, TUBE1, ZSCAN5A, CCDC28A,
RNU6-925P, ERAL1, FKTN, AC006238.1, PLRG1, DNAJB9, HEPH, FPGT, MRPL42, ENSG00000224897, RHBDD1, IL20RB, CDC14B, YEATS2, OPA1, TMEM144, SCAF1, ATP6V1F, STRIP1, IL23A, PALS1, SH3BGRL, TM9SF4, CCNB1, ENSG00000282988,
ZC3H4, ENSG00000254328, HEXD, RNF185, TOMM20, TBC1D8B, ANXA2R, NCOA7, PNPT1, FBXO28, ATAD5, HSD17B2, ATP10B, ENSG00000228175, SSPN, MRTFB, ZNF397, ENSG00000271002, AP005329.3, CDK8, AC092675.1, IER5, PNISR, SLAIN2, ENSG00000250522,
RPE, ENSG00000230091, SRP19, UTP11, LINC02756, DHCR24, STK11IP, RNF11, RASA1, S100P, APC, SEC23B, EXPH5, POMGNT2, SNRNP27, SNORD54, ZNF827, BCKDHB, ZNF2, STK38L, CCDC107, ENSG00000271741, LRRCC1, GNS, AL121999.1,
ENSG00000272822, CBLL1, MDM4, RNF41, DIP2C-AS1, AC022916.1, ZNF484, NUP153, GCA, PRR13, XRN2, HEATR3, NLK, SPATS2L, AC004053.1, KRT10-AS1, H3-3B, ENSG00000279859, CCDC82, NUDT5, DDX39A, CCT2, ENSG00000280032, EPM2A, FAM47E,
XRCC2, ACSL1, NAA80, CRPPA, NEDD8-MDP1, LINC00471, SNORA84, ZNF23, AP1AR, VAPA, FBL, PRRC2C, HDAC4, POLI, TBCK, CTBS, CAND1, ENSG00000240216, SHC4, ENSG00000158169, HEATR5A-DT, DNAJC27-AS1, RBBP5, B3GALT2, TOMM34,
ENSG00000272162, ENSG00000279988, ENTPD5, SDHAF3, XRCC5, ZNF546, MIR4449, ENSG00000273184, TEX2, STMP1, DMP1-AS1, AC087276.2, AC021242.3, HSPH1, SMAP2, RPS6, ENSG00000111780, C1GALT1C1, ENSG00000280671, CIAO2A, SNF8, LRRC23, TTC39C-AS1, ERH, CALCOCO1,
TNRC6B, APIP, AC011363.1, CBR1, DLGAP1-AS6, DNAJC9-AS1, METTL17, RPS18, MUTYH, TOE1, GMNN, SNRPA, RMI2, TAOK3, WDR5, UMPS, PRH1, SLX4IP, COMMD8, ITGA2, SFSWAP, MRPL16, AZI2, EPC2, FOXM1,
STK39, AC125494.1, LINC01392, ENSG00000225173, TSGA10, ENSG00000265818, USP28, CTTNBP2NL, C15orf61, VMA12, PRR4, GAB1, DHX40, CWC15, ARHGDIG, PDCD4, ADPGK, MAPDA, HLA-DMA, ZBTB44, SGK2, SNORD12, FASTKD3, CPED1, ZNF594,
FMO5, SARS1, SFT2D2, NBEAL1, OSCP1, DAB1, LRRC61, TSLIG1, SLC44A3-AS1, SENP8, ATP6V0E2, TOMM40L, CNOT10, ADD3, ACTR3C, PYURF, PCNX4, TASOR2, LETMD1, OSBP, SLC35B4, KIF18B, RIPK2, PPP4R3B, FAN1,
ESYT1, ATRX, ENSG00000225513, SMAP1, TMEM39A, VPS37B, ENSG00000273129, PNPLA8, ENSG00000237021, ENSG00000224322, NOL8, PIPOX, SH3GLB1, SKA1, SNORD73B, CEP44, CSNK1G3, MNS1, SNX5, LARP4, ATG2B, PIGT, NAA35, ZNF16, UBL7,
MAN2A1, ME1, IFNAR1, MICOS10, GINS3, ANKUB1, BPHL, DUBR, TAT-AS1, SP110, SERPINB1, NEDD4, KIAA1217, HAUS6, CPAP, HSPA13, ATP6V1C1, PRRG2, ENSG00000272146, PSMA4, ENSG00000258689, OSTC, TTC14, TMEM87A, RPS8,
ELMOD2, SAP30, EIF2AK3, ENSG00000156273, AKAP9, AGPAT5, DDX24, SKAP1, ENSG00000260729, COA7, TBC1D22B, TICRR, LCA5L, TATDN1, TNKS, SNRNP48, GPA33, TTC39C, AC090206.1, ACSM3, NSUN3, CCT6B, TOMM7, MIS18BP1, DPH5-DT,
DGUOK, ALPK1, ANKRD37, RTN4, TDP1, PLS3, IGF2R, METTL9, RIMOC1, NSMCE3, ENSG00000226803, RAP1B, TBP, WDR89, SCFD2, PPP1CC, WDR48, ZNF500, SCARNA16, HNRNPA1, CLTCL1, LRRC36, CABLES1, TAF1A-AS1, SPRY1,
EPB41L5, UACA, COL4A2, TMEM59, PAN2, LOC105369728, NEDD1, ZSCAN31, MAD2L1, ENSG00000229666, SECISBP2L, RAD54B, SF3B1, BLZF1, ENSG00000279551, PRRC2A, ZC2HC1C, RASSF6, POLQ, RBL2, SEC23IP, TMA7, SKIC8, RPF2, LINC01562,
AIFM1, CCAR2, SYNJ2BP, TMEM181, LINC00467, RAB17-DT, TERF1, TRAPPC12, MCU, ATF7, YIPF4, MFAP1, TNKS2, PIN4, RNF6, AC245014.3, RPS27L, GAS5, NACA, EXOC4, HSPA9, GORAB-AS1, ABCB7, OCIAD1, PUM3,
STX7, C21orf91, RPA3, CNTD1, AKAP13, DUSP23, DNAJC3, TAF1A, ZMIZ2, TMEM33, APEX2, RAD21, MAP3K13, MIR3684, COX20, PHACTR4, ZNF749, ZNF391, PIP4K2C, CD2AP, ENSG00000281620, TMX1, ZHX3, STAT1, MKLN1-AS,
ZSCAN16-AS1, MYO10, SLC30A7, MIR4708, ZNF215, NDUFAF1, DHX15, SNX14, ENTPD4, MFN1, FMC1-LUC7L2, ACTR3B, MYCBP, NGDN, RAET1E, ERO1B, APBB3, WDR5B-DT, CWC22, FYRD1, ENSG00000224856, TTF1, PIF1, ENSG00000186854, AC090970.2,
SH2D5, LINC02535, SCOC, MAK, RDH10, RN7SKP134, PIKFYVE, TMSB4X, MARS2, TFRC, MBD2, ENSG00000233902, NDUFB8, ELAC1, DNAL4, PIP4P1, CFAP70, DMTF1, PPFIA4, TMEM268, FHIT, KANSL2, MIR5687, MSH5, VTI1A,
HYAL3, SLC39A8, CCNH, RPS15A, VAMP3, ZNF782, HNRNPUL1, ASCC2, RNU4-1, TOMM40, ATP1A1-AS1, MTHFS, CHPF2, CFDP1, TIMM44, PIK3C2B, YEATS4, RAB18, YLPM1, CCZ1P1, BBX, PRMT9, ZNF19, AC025162.1, ING3,
UQCRB, ATG5, RBKS, TMCO6, COX17, XPA, ALDH7A1, ING1, GPATCH4, AC092839.2, AC092119.2, MTG2, ZNF106, FOCAD, TXNDC15, POLR3B, ENSG00000264545, NT5DC1, RAPGEF6, CHCHD5, OVOL2, LNX1, UBE4A, MSANTD4, DYNLT3,
LINC03011, ENSG00000245059, NPRL2, LRRC28, AKAP19, ENTPD1-AS1, RNF141, ENSG00000184220, NADK2, SEL1L, TNS2, PCLO, CELSR3, MRPL19, SMIM30, LSM8, GSPT1, ST3GAL4, AC138207.4, ZNF148, ENSG00000271361, AGK, H3C8, SMYD2, ZNF212,
AC114812.2, MEIS2, CENPW, MIRLET7IHG, NUF2, LYPLA1, RTCB, DCTN2, HILPDA-AS1, ARIH1, ABCB1, GATB, RNU6-563P, BCAT1, TBC1D4, HMGXB3, SCYL3, UNC13B, BCAS2, IRAG2, RPLP1, ENSG00000261553, PEX1, ZNF317, OAZ2,
AL022067.1, SNRPB2, BCL10, ENSG00000279754, ACYP1, PGAP4, CNOT1, PPTC7, IREB2, SMLR1, NCSTN, NUDT12, ENSG00000004866, LMO7, SUCLG1, SEMA3C, ZSCAN25, ENSG00000229048, CDADC1, PDLIM5, VAC14, FIRRM, AP001330.4, L2HGDH, ENSG00000267699,
KDM4C, ENSG00000271849, KRT10, CNOT12, CDCA3, RNF111, AC010976.1, FYCO1, DCTN3, ANXA2, COX7A2, ZDHHC12, IGHMBP2, AGK-DT, OSBPL10, SIKE1, ZFP69B, ENSG00000271099, DHX36, CEBPZOS, JRK, NDUFAF6, FMN1, NXT2, RNY1,
INO80B-WBP1, CDHR3, COA6, REG4, RRAGA, RBBP9, ASAH2, PLEKHM3, VWDE, ENSG00000225727, CKLF, BICD1-AS1, LOC124904154, GOLIM4, MIR4320, PPIH, CDC73, DNAJC1, LIN37, EID1, ECPAS, DAXX, DENND4A, DHRS2, MRPS30,
ARPC5, DBI, TTC1, IMMP2L, SPTY2D1, CCDC59, ENSG00000111850, KCTD20, ZNF585B, SAP30BP-AS1, LEMD3, GDF15, ATF7-NPFF, ZNF207, WDR77, ARF4, SNX19, ZFYVE19, CAPZA2, TK2, KLHL25, IFRD1, CRYBB2P1, SMIM31, LINC02901,
MALAT1, WDR35, PGAP3, LINC03014, MESD, IL20RA, ZKSCAN3, SLX9, MTMR10, FAM117B, ENSG00000252850, OSGIN2, RFT1, EIF2B5, FAM117A, MZF1, OLA1, ENSG00000262587, RNF220, RACGAP1, RNF25, DDX59-AS1, NOS1AP, H1-5, CD109-AS1,
RGS2, MIR3913-1, PDHB, LEMD2, SPC25, SNORD50B, LMBRD1, TRIM34, DIS3L2, LOC105375166, HMGB3P29, ZSCAN5A-AS1, GCLC, SSR3, NSUN6, ZNF518A, ZSCAN26, ENSG00000277782, TCF12, GNL2, ARSK, ENSG00000227014, BUB1B, NAA50, ENSG00000259164,
LRRC47, CCNJL, METTL15, KCNIP2-AS1, ADGRF1, NUCKS1, PIP5K1B, ATG14, CDC16, PLEKHA8, TRAP1, TMEM79, SMTN, ERBB2, POLR3A, PIGM, LRIF1, FRRS1, ATP5PB, DARS1-AS1, CCNL1, RASSF3-AS1, SOCS4, SPATA4, RAB32,
RC3H2, AK2, ENSG00000271538, SMIM10L1, DSE, PLK2, H3C7, RPL15, ATP5PF, RN7SKP175, CIT, TMED3, LINC01393, LYPLA2, PSMB9, RBM47, CYTH1, GANC, ZNF780B, CLIP1, DIO1, KANK1, N4BP2L2, PLEKHA1, TM4SF4,
C12orf43, DCAF13, SDAD1, ADO, LRRC8D, PSMD8, BRI3BP, WARS1, AC025257.1, ENSG00000259354, ZWILCH, DYNC1LI2, RAB4A, EXTL3, COX5B, ENSG00000257818, PSMC1, MCMDC2, AL121944.1, KANSL1, DNAAF9, HIBADH, POC1B-GALNT4, TSPAN13, ZRANB2,
PPM1B, RNF186, PNPLA4, BCLAF1, TRIM2, ABHD3, ENSG00000224063, CAPRIN2, CYBC1, PRR5L, PABIR1, ARGLU1, ZBED8, NR1D1, IFT74-AS1, FADS1, AC067930.1, EXD2, GALK2, GPATCH8, ABCF3, TAF13, Telomerase-vert, LSM5, PCNP,
ASCC3, CBFB, IFT46, FHIP1B, AL137009.1, RPIA, CCDC86, KLHL28, TMX3, CCDC127, CASD1, NUP58, PPBPP2, SKIC2, THEM4, LOC105370941, ENSG00000230287, ATXN7L3B, COQ2, DHRS4, CIP2A, DNAI7, SLC35A5, DSCC1, PPP6C,
LENG9, C11orf71, LTN1, PRR19, AAGAB, FBXL19, TTC8, ENSG00000245552, ENSG00000212127, ENSG00000261349, SDCCAG8, PARP6, SCAND1, GPATCH2, GLIPR1L2, ENSG00000224666, SLC35E3, ARHGAP11A, ZBTB24, MTPN, ENSG00000224727, RAMAC, ERI3, FLJ30679, ZNF326,
USP16, DIAPH3, ENSG00000223797, NUDC, SLC25A21, TIPIN, KIF2C, CCDC90B, AC012368.1, C1orf105, SCP2, ENSG00000227177, RPL37A, GPRC5D-AS1, ENSG00000243501, OGA, MIR548AL, R3HDM2, BCDIN3D, ATP5F1B, SLC38A12, CRADD, CTSS, ARF3, THG1L,
ENSG00000259316, FAM219B, ECHDC1, WDR11, ENSG00000245750, PPFIBP1, CSPP1, ZNF25, TIMM8B, DHDDS, SAMTOR, RNVU1-14, USP3, USP32, ASAH1, CXCL1, GULP1, CCNJ, COX6A1, EFCAB11, AL022100.2, LINC00240, DDX23, MIR4659B, PRDX1,
PPP1R3D, SNORD12B, CEP120, CBLB, SLC39A9, CLDND1, NSMAF, AC104389.5, DRC9, DDX50, RPL32P3, SRSF5, PRKCI, DBR1, FBXO4, NNT, DENND2C, ENSG00000228350, EXOSC9, RWDD2A, IBTK, SPHAR, TACO1, TK1, ZMYM6,
PEX12, GDI2, PIGK, AC018653.1, ZNF48, MTFR1, ENSG00000267002, SULT6B1, RALA, CSNK1A1, SPIN2B, LACTB, ENSG00000279086, BRCA2, AL603756.1, LINC00652, CCDC191, KLHL20, DDHD1, SLC25A36, ALKBH2, MTMR9, AC134772.1, BTRC, WBP11,
MAP3K7, SRP54, LOC124904332, APH1A, HYI, LYSMD3, SEC61G, STON2, CA5B, SH2D4A, ENSG00000151611, SAXO6, ATP6V1G2, LSM6, EML6, RTRAF, ATG4C, NDUFC2-KCTD14, ZNF143, ENSG00000240163, PDE4B, SLTM, CCDC174, USP1, AHCYL1,
AC008875.1, ERCC5, ENSG00000227110, MRPL24, PHAX, MYRFL, SEC22A, ZNF354B, RAG2, SMG8, MCCC2, ZNF324B, H3C4, ENSG00000145979, LOC100507053, MTR, ZNF619, SEC61A1, RPL36A, RSRC1, GTF2B, COG5, RBM26, DCAF8-DT, KYAT3,
EXOSC8, AC007250.1, ICA1, LMLN, ENSG00000260404, DDX52, NRF1, RSPH4A, TOGARAM1, SC5D, AC084809.1, CNOT2, RPS3A, SLC7A7, NCAPD2, RBSN, TMLHE, MEIG1, RN7SL346P, URB1, CENPF, BLOC1S4, ICE2, PPP3CB, MED7,
ZC3HAV1, OGT, ACYP2, PLA2G2A, NR1I2, CXXC4, MCTS1, ENSG00000214646, AF131216.4, TMF1, CUL3, SLC36A4, DNTTIP2, TRPC4AP, PTS, PSMB8-AS1, TEAD1, ZNF14, DNAJC19, PSMB5, ALS2, ACAA2, MTRF1L, C1orf174, ENSG00000276302,
VRK3, RABGGTB, FAM217B, GPI, PTPRR, THAP6, UBE2V1, ATP2B1, PICALM, SELENOP, SLC30A9, ANKRD31, NRDE2, LIG4, USP5, AC008572.1, TAOK1, IMP4, RPN1, MAL2, TP53, DCP2, RAB14, ENSG00000273623, RHEBL1,
CFTR, RPGRIP1L, SLC19A2, ENSG00000257725, ELP4, ENSG00000257379, WNK1, ENSG00000279022, NEDD8, ENSG00000232022, ITGB1, CDC37L1, MBIP, DORIP1, SLC35A4, NARF-AS2, ZFAT, CFAP69, SMARCA2, HACE1, AL512506.1, AC016831.1, SUMO1, EIF2AK4, SLC25A46,
ATP6V1A, H3-3A, MCM10, CHST12, RUBCN, DTWD1, AP000692.2, FH, CAPN7, PINX1, ABCF1, MAPKBP1, CEP63, PPIG, TESK2, AC011815.1, FAM111A-DT, PCLAF, TMCO1, HIKESHI, GIHCG, ALOXE3, RNU6-1276P, LINC01572, SDCBP,
AGBL5-AS1, SPG11, MIR320A, ENSG00000246250, SLC5A6, PANK2, H2AZ1, MYO1D, KIF20B, TROAP, LUC7L2, UFL1, CRYZ, ZNF292, ZMYM1, ENSG00000247373, MPZL2, TIMM21, ZNF250, ULK4, ITM2B, AC073651.1, ARL4A, GPR158, UHMK1,
ERGIC2, RWDD1, STRAP, CERS6, DHRS7B, CLINT1, MFAP3, ABHD17C, CRYBG1-AS1, NPHP1, ENSG00000274322, EFCAB6, GLYCTK, ENTPD1, LOC124900562, METTL13, EMC4, LINC00881, ENSG00000267340, MMADHC, AL360270.3, TAF5, LMAN2, NUBP1, AC019254.1,
CDC25C, HERC1, COMMD5, ARHGAP32, AP001619.1, ENSG00000244879, LRRIQ3, AC008972.1, BORCS5, CLPX, CLTA, VDR, OASL, FRYL, N4BP1, ZC3H14, SEM1, HERC4, RPRD1A, CEP350, NAGPA, NDUFS6, AMN1, CPLANE2, CEP83,
TXNIP, AC003991.1, POLDIP2, PDCD7, TAMM41, HIST1H3C, NFKBIL1, OPA3, ENSG00000230918, TCAIM, PCAT19, GARNL3, ZNF767P, BNIP1, MYO19, NUP43, GLS, TNFRSF19, SNX30, HMGB2, HPGD, F11R, EIF3F, SYNGAP1, NOPCHAP1,
CHMP7, TEX10, ZNF460, COX6C, LMBR1, CENPQ, UBR1, SNX10, IP6K2, YAE1-DT, NAIF1, ENSG00000203546, HMGCR, BAG3, KBTBD6, ANKS1B, MEST, GLRX, ETNK1, MPDU1-AS1, NPTN, SNORA3C, AC016257.1, GMFB, KCTD21-AS1,
STX19, AP002433.1, KCNK1, LYRM7, BMERB1, GTF3C1, MRPL1, BTBD3, SNHG8, PIERCE2, ENSG00000244573, HAVCR2, PRKAB1, STK3, ENSG00000120709, ENSG00000259053, SLC35H1, ZSCAN21, CEP83-DT, SNHG20, LPCAT4, FANCM, ZNF561, CCDC125, PCBP2,
SRSF10, HACL1, ANO10, TTC23, MED8, C1D, FAM149B1, IDH3B, PELP1, NDEL1, ZMYM4, SLC16A10, PPIB, EDC3, ZNF224, SETDB2, MED21, AC073062.1, RHBDD2, FBXL17, SUPT20H, ZFP1, RESF1, FAM114A2, ENSG00000275011,
PEX2, AC011601.1, DMKN, BCAR3, CAPN8, TAF7, TSR2, AC090527.3, BUD13, TRIM35, NOSIP, LOC124904795, QRSL1, PTGES3, PHF20L1, ATR, LCOR, IFI27L2, MUL1, ANXA2R-AS1, RBM12B, HEATR5A, FERMT1, COPS5, RLF,
RNF5, CXCL8, OXSM, MANSC1, PKM, SENP1, HERPUD2-AS1, DNAJC2, INPP5F, TPRG1, MB21D2, LINC02864, ZBTB11-AS1, ENSG00000270136, GOLPH3L, ZNF823, HEXA, ATP6V0D1, AC015911.2, VRK2, GFM1, ETV1, DARS1, LOC107986277, CTNND1,
CREBZF, TGIF1, ZNF594-DT, NCKAP5L, WWP1, MIR4645, ENSG00000255401, AGGF1, NAPEPLD, COG3, LPAR6, ASTE1, DNAJC10, STPG2, B3GALT5, AL358933.1, TIMM10, SH3RF2, FAM204A, PYROXD1, IMPDH1, ENSG00000182621, ANAPC7, AGTPBP1, CARD6,
FAM174B, NUDT16, MRPS18A, DCK, PSMD6, ENSG00000176700, ENSG00000277324, RAB3C, ADPGK-AS1, CYREN, TMEM248, NFIB, NDRG3, CFAP418, NDUFAF2, PNN, ENSG00000226445, UTP25, TXNL1, CCNT1, TMEM165, UBE2S, BDNF-AS, USP53, ZNF35,
ARL6, CNGA4, AMPD2, SETDB1, NCAPG2, SF3B4, RAD1, MIP, KHDC4, ZNF217, RTL8A, RPL22, ZNF333, SLC44A1, SIDT1, DTD1, ACACB, TIPARP, SELENOS, ANO6, AUH, RALGAPB, AKAP1, ENSG00000253217, TM2D2,
SHBG, NFYC, LOC124902825, BTBD16, ENSG00000253390, RPL18P4, ITPRID2, HINT1, KIF2A, ALG13, TP53TG1, PLS1, TCEANC, ENSG00000279390, SPAG9, GLCCI1, EEF1B2, ZC3H12D, CDK20, TMEM41B, MRPS14, INTS6, DNAJB12, PTMA, ASXL2,
COBLL1, NRDC, INPP1, BRD2, UQCRC2, GIMAP2, FAM168A, PTPN4, GPRC5B, ENSG00000269749, KDM5A, FAM111A, MKKS, ENSG00000243024, ZNF574, PAXBP1, NIPAL1, SH3BP5L, SEC22B, SSB, ENSG00000282278, PRDM4, WASHC3, RPL7, NAT9,
SORT1, CLNK, TTC32, KDM3A, ENSG00000258474, TXLNGY, MRPL53, BTN3A2, ENSG00000258529, TRIP11, PHF14, PHIP, SPDL1, RPS27A, CDC7, M6PR, TMED9, TMEM161B, MRPL27, WARS2, EIF4G2, TMEM126A, CCDC66, ENSG00000230337, PRKG2-AS1,
BLTP1, FARSA, ATP6V1G2-DDX39B, ENSG00000233509, FAM135A, UBE2T, UXT-AS1, NOL11, FASTKD2, KLHDC10, SF3A2, MIR194-1, AL590787.1, TIPRL, KITLG, WDFY3-AS2, AC123595.1, GTF2H1, SYNJ1, CASC2, MTERF1, FKBP14, ENSG00000237352, AC062015.1, UNC45A,
ENTPD7, MED24, WDR31, RTL6, FOXRED2, HERPUD2, RAB11A, ZNF624, ODF2L, CS, SPATA20, PIK3C3, RBBP4, UBFD1, RPL7L1P8, ASB8, SEC24A, CCNA2, ARL5A, ZNF185, TRIQK, BRAF, SMARCE1, CARD8, SYT1,
UBE3A, ALG6, DNAJC13, DST, FGGY, RNVU1-2, UPF2, COPS2, ARHGAP26, ANKRD13A, HOMER1, ALG14, TARBP2, ZNF691, NUP54, COA4, SERF2, METTL14-DT, RBM22, TOB1, PPM1G, NMI, IRF6, BIN3, ENSG00000198948,
GCFC2, SERPINB8, BCL2L14, PAFAH1B2, EXTL2, AC073896.4, TDP2, ZNF609, PGBD2, MTMR6, TMEM139, WDR19, FRK, PELI1, RBMXL1, STAMBPL1, AC051619.7, ADIPOR2, ATP9B, CNIH1, CROT, PDS5B, GPR155, PFKFB1, UGT1A6,
FAM174A, LINC03065, CDKAL1, ST7L, LGALS8-AS1, DUT, MICU2, PACRGL, R3HDML-AS1, SOD2, MAP3K12, SMIM15, TP53BP1, ARHGAP5, RMP64, BRCA1, RFWD3, MIR3661, SPOP, ENSG00000277967, PDHX, HMGN3-AS1, PRPF38B, NOD1, MRPL44,
DCPH1, C10orf88, BTN3A1, LRIG2, CMTR1, INO80, ZNF202, SDR39U1, SCFD1, PSMB1, LNP1, ATP23, CALM2, XRCC4, MMAB, RBM12B-AS1, RBM41, ENSG00000280161, UNC50, SEC11C, ZBED5, COQ5, ESD, PC, ENSG00000273269,
LOC124902108, GLG1, TLN2, CCDC167, BTBD10, CDCA7L, GTF2F2, NPC1, ENSG00000233730, SEC24D, PEX11A, ENSG00000256557, AC044849.1, SENP7, ZNF322, LSM3, MYL11, MKLN1, CERT1, TTC13, USF1, RAD51AP2, TWF1, CYP2C18, VCPIP1,
ZNF774, MTUS1, RNF19A, SMAD2, MYL12A, BTF3, PMS2CL, JKAMP, ZNF226, ZBTB43, BPGM, NPNT, FBXO38, WDR73, MTX3, AC013565.3, AGAP1, CACNB2, PRKAA1, PSMD7, ENSG00000279879, HIF1AN, ZSCAN9, CYCS, PCOTH,
TYW2, RNGTT, ZNF239, DUSP28, SYP, ENSG00000237978, LINC01767, CCDC14, COASY, RPSAP31, PHKB, AGPAT4, SVIL-AS1, AKAP12, SNHG21, HNF4A, MRPS33, IFT70A, F3, CA5BP1, ARHGEF28, ZNF33B, ENSG00000279446, SEPHS1, DICER1,
DNAJA4, KIF18A, AC131235.3, SNORA24B, C1orf74, LINC02454, SNORA9, CHM, UQCR10, CEP162, HMGCS2, AL023803.3, VPS39, LNPK, ENSG00000229989, ARMC2, NPM1, AP2B1, MIOS, SLC33A1, ATP6V0B, STAM2, SLU7, UBLCP1, MON2,
CHCHD3, RTTN, TMEM109, GOSR1, GTF3A, QNG1, ARRDC4, DDX59, VPS37C, SLC49A4, LYPLAL1, EIF3H, ANAPC5, GLCE, TXK, TPGS2, SLC25A12, NRBP1, ENSG00000216775, IFT70B, NOP53, TMBIM6, ADI1, NDUFAF4, OMA1,
UFC1, VPS50, NDC1, FKBP1A, LINC03064, PON3, ENSG00000271918, MOGS, SNORD18A, PRP4K, CLOCK, PALLD, SNX1, CRTC3-AS1, SCAP, C2orf69, UBE3C, KAT7, RNU6-502P, AGBL5, COXFA4, KTI12, MEF2C, MDH1B, USP8,
LCDR, ENSG00000224358, PLGRKT, WHSC1L2P, B9D2, NAF1, PRCC, MVB12A, NEIL3, RNU6-7, FAM162A, COX10, DNAAF11, CYP1B1-AS1, NARF, NMD3, PIGA, DHX35, RPL7AP47, STK36, SKAP2, ZNF438, NUP107, TMEM243, PGGT1B,
CFLAR, CCDC30, AL356441.1, DEPDC1B, SH3D19, FPGT-TNNI3K, CHD8, PRH1-PRR4, FUZ, TNS2-AS1, AL034428.1, MTHFD2L, AC137579.2, MRTO4, SULT1C2, CREBL2, DET1, NSUN4, AGPS, EMC7, NDUFS5, UBTD2, EBLN3P, SZRD1, SUN2,
ESCO2, HEATR6, AL354919.2, ZNF787, TSPAN12, GABRE, LUC7L3, H4C9, NOAZFP, ENSG00000223745, MGME1, EIPR1, SKOR1-AS1, ZSCAN29, SLC38A1, ENSG00000258469, ING4, VPS33B, ZBTB17, ASB13, SMIM2-AS1, ENSG00000253172, GPBP1L1, DTWD2, KATNA1,
RPL35A, HMGA2, KLF7, TSC22D1, RXYLT1, GTF3C2, UBAC1, ITGB5, ENSG00000254732, ENSG00000266904, ZNF271P, ENSG00000231170, SLC38A6, ANKAR, TMEM106B, ARL6IP6, PSD4, ATE1, RLIM, CASP10, SMARCAL1, DEK, RRP15, FTSJ3, BNIP3L,
CD46, AP3S2, PNPO, TBC1D5, ENSG00000119812, C6orf89, AL449266.1, AGPAT1, KCTD6, RBMX2, PPP4R1, NKIRAS2, ANAPC15, PPIL1, SSBP1, ZDHHC21, ENSG00000255339, IGFL2, NUDCD3, GALNT3, KBTBD7, ACTMAP, NFE2L2, BROX, PPP3CB-AS1,
SIN3A, TGFBRAP1, Y_RNA, APOL3, PPP4R3A, COG6, LNCATV, FNDC3A, OPTN, RPS27, BBS7, BBOX1-AS1, TSEN15, TXNL4A, IWS1, ZNF7, GRHL2-DT, ZNF652-AS1, AGL, EHHADH, ENSG00000105793, PRRC1, RANBP17, DYNC2I2, G3BP2,
GCC2, TMCC1, GPATCH2L, SEC24C, RPL27A, TRMT10A, NUBPL, ENSG00000259467, ATP2C1, COMMD6, ZNF24, MIER1, RNF43, PWP1, PARP4, TAF4B, GPR176, ORMDL3, NEK9, GIT2, DIAPH1, PON2, ARL16, DCTN4, TPRKB,
TBC1D32, MRPS15, PRDM2, STAT4-AS1, RAB5A, RAB33B, AGBL3, RABL3, MRPS21, RABGAP1L, CDK5RAP1, MTRR, FIP1L1, GUF1, METTL2A, RPUSD2, CLCC1, PSMD14, FER, ETFA, ENSG00000257191, MRPS35, ENSG00000283142, UTP23, SP8,
AC011586.1, YJU2, SMAGP, CHAF1A, SLC10A5, BCL2L15, TRMT112, DSG3, MCF2L, AP1M1, ME3, FOXN2, IQCH-AS1, BOLA1, AVL9, SYPL1, ZFAND6, CFAP58, C2CD2, ENSG00000280193, BET1, MINPP1, AHSA1, AP000769.2, AC008808.2,
MCC, FAM193B, METTL3, LINC02363, IVNS1ABP, ERRFI1, PRDX5, RIOK2, MAFTRR, LYPLAL1-DT, GBA1LP, ELOA, ARL5B, TMEM232, SPMIP4, CCDC120, MYO9A, ENSG00000236848, UCHL3, FBXO15, ENSG00000250770, DIP2C, PDE4D, SLC39A10, ZNF830,
MAP2K4P1, TTBK2, AC009118.2, SLC67A2, NDUFA5, AC012313.9, RASAL2, CPEB4, UBA5, ENSG00000139323, JRKL, SIK3, ENSG00000258325, THBS1, CMTR2, PFN2, FAR2, SEC14L1, TDRD3, CCDC80, PARP11, PDE3B, SGO2, CASP4, C12orf76,
MINDY2, MIX23, TSLIG3B, SYN2, EEF1A1, BBS2, GHITM, TC2N, PSMF1, ZNF789, ENSG00000272869, LAMA2, SLC25A3, VBP1, CAV2, AC048344.4, MAGOHB, AC106052.1, AL121759.2, ARB2A, ARL14EP, MVK, DNAAF3, ISOC1, DBF4B,
TRIM4, EIF3D, NEMP1, KBTBD3, FBXO16, ZNF384, AHI1, E2F5, TPGS1, GM2A, STK25, ENSG00000215006, MCM3, SUB1, ENSG00000213594, SLC39A13, AC008937.1, CEMIP, DDIAS, HSD17B4, ENSG00000257512, TRIM37, TAF1B, PFDN1, ENSG00000256128,
WDR4, HS3ST1, C5orf34, NFXL1, CCNG1, ZSCAN16, ENO1, YWHAZ, MR1, TM9SF2, SUCO, TSEN2, CHORDC1, TBC1D19, CENPH, IRAK4, LINC01600, XPO6, AC002456.1, CCDC184, CNTLN, LINC02343, ENSA, UBQLN1, PGM2L1,
FRS2, SCLY, HMGN3, SYNE2, SRFBP1, AC078929.1, ENSG00000224093, UBAP2L, GTPBP8, PFKM, TGFBR2, LLPH, ZMAT2, PCBP1-AS1, PEF1, TSNAX-DISC1, MTAP, LINC02453, SNX18, LOC127814295, AC011466.1, NFKBIZ, GRAMD1C, ETFBKMT, PRDX3,
SCYL2, DUSP6, BRIX1, RMDN1, SLC17A5, TMEM67, SLC25A13, NDUFC2, LMAN1, COMMD10, DDX3Y, HMGN5, MRPL33, SLC16A13, ELP3, DCAF10, SLMAP, HIF1A, SLPI, LARS1, PRCP, AC092112.1, ENSG00000276185, FDXACB1, TMEM209,
HMGXB4, TPI1P2, LOC389602, CIPC, RUSC2, ADSS2, NR3C1, ADAMTS7P4, DTD2, DNAJA2, RFC3, RNASE11, CLDND1-AS1, ITFG2, AL034349.1, TRIM24, ENSG00000260774, ZSCAN30, CRNKL1, PPP2CA, GMCL1, PPIEL, TSPYL4, TMEM161B-DT, GOLGB1,
MKS1, SETD4, CYP51A1, MSRA, PCBD1, LINC02582, ENSG00000205622, RABGGTA, GLMP, CD274, ENSG00000261002, LZTFL1, SRA1, ADAR, PON1, RPL4, EPS8, H2AC21, ENSG00000234690, RBM33-DT, FAM135A-AS1, OGFOD3, VPS33B-DT, DFFA, AASS,
SPATA6L, SAP18, ZNF165, FAM161B, TDG, NGLY1, SPAG16, SNORD1C, INTS4, PPP1R12A, CCT8, ENSG00000246627, NR1H3, AK9, LIMA1, GEMIN8, RNF227, AGA, ENSG00000235084, IVD, PIGF, NDUFS4, SMIM12, GXYLT1, ALKBH8,
DANCR, ENSG00000253695, RSL24D1, PWWP2A, AC016999.1, APBB2, KLHL25P1, SLF1, SNAP25-AS1, SYNPO2, NIPAL2, CCDC71, PDSS1, ERMARD, GOPC, WHAMM, IMPACT, ZC3H13, EIF4H, COPS3, INO80B, TMEM167A, BLM, LACC1, DCPS,
COX7C, GORASP2, CENPE, RNU6-919P, MAPK6, MYO5C, STAMBP, RNF20, CBL, GFPT1, INSIG2, PSMD14-DT, ENSG00000273297, TNIP1, ILF2, DDX60L, TMEM216, IPO8, SLC15A2, LINC-PINT, CUL4B, CDKN2B, PLEKHJ1, SERAC1, MRPS11,
EPM2AIP1, ABCB8, UBA6, PIP5K1A, STMN1, ZNF620, FZD6, ENSG00000267312, CLEC4OP, BLOC1S5, WDR7, VCPKMT, MIR378D2HG, EHF, MTMR2, BCCIP, MIEF1, PANK3, NDUFB6, H2BC9, RPL18, SNORD55, ZNF780A, RN7SL181P, ENSG00000277035,
MIPOL1, SMIM26, LINC01806, LOC101927687, SRSF1, MAP1A, OTULIN, TERC, KIF27, ERI1, DYNLRB2, G2E3, CBX5, MYNN, WIPF2, COMMD2, LINC02068, AL117341.1, SLC35B1, DCP1B, UBC, PSMC6, GOLGA5, VWA3B, DR1,
LRRC66, MALT1, CCDC150, FOXJ3, PIAS1, JTB, AL020997.2, STX12, RUVBL1, ENSG00000280734, EAF1, SMUG1, FMC1, GCC1, FAM185A, LOC124900192, ENSG00000120341, SMG5, BSCL2, TGOLN2, ODAD4, ARMH3, SCML1, SKP1, INCENP,
HDAC2, MIA3, MIR4716, SYNJ2BP-COX16, USP30

Factor: HOXA2 (homeobox A2)
